GO0048755 branching morphogenesis of a nerve
Rattus norvegicus, miEAA, miRWalk GO mature

microRNAs (1):
rno-miR-494-3p
